Pathway: prostaglandin biosynthetic pathway
Species: Mus musculus
Database: Rat Genome Database Pathway Ontology annotations
Description: Those metabolic reactions involved in the synthesis of prostaglandins - a class of eicosanoid prostanoids with several members, exerting a range of important functions in the immune and cardiovascular systems.
Identifier: PW:0001532
Parent terms: is a prostaglandin metabolic pathway; is a prostanoid biosynthetic pathway
Evidence codes: IDA direct assay; ISO sequence orthology

Genes annotated directly (10):
- Akr1c18 (aldo-keto reductase family 1, member C18): ISO PMID:12432932
- Cbr1 (carbonyl reductase 1): ISO PMID:12432932
- Ptges3 (prostaglandin E synthase 3): ISO PMID:22679221; ISO PMID:23063076
- Ptgds (prostaglandin D2 synthase (brain)): ISO PMID:22679221; ISO PMID:23063076
- Hpgds (hematopoietic prostaglandin D synthase): ISO PMID:22679221; ISO PMID:23063076
- Prxl2b (peroxiredoxin like 2B): IDA PMID:18006499
- Akr1a1 (aldo-keto reductase family 1, member A1): ISO PMID:23747692
- Akr1b1 (aldo-keto reductase family 1 member B): ISO PMID:23747692
- Ptges2 (prostaglandin E synthase 2): ISO PMID:22679221; ISO PMID:23063076
- Ptges (prostaglandin E synthase): ISO PMID:22679221; ISO PMID:23063076
